Transcription factor: Foxn3 (forkhead box N3)
Species: Mus musculus
Database: DoRothEA, low-confidence levels D and E
Confidence scale: A (highest, curated) to E (lowest, predicted from motifs or co-expression)

Confidence E, negative mode of regulation (733):
Lnpep, Atrx, Qtrt1, Chm, Sdsl, Fam174c, Efcab14, 1700025G04Rik, Mrpl28, Antxr2, Mapk1, Rhbdd3, Fastk, Foxo1, Pik3r1, Kmt2c, Vps9d1, Sco2, Samd8, Cgref1, Arhgef12, Cnbp, Ubl3, Fem1b, Ccdc167,
Foxo4, Rab23, Mindy2, Lmbrd1, Ipo4, Sap130, Ccng1, S100a16, Adh1, Mitf, Apbb2, Klf3, Zbtb38, Fam8a1, Stk24, Ube4b, Akr1a1, Pycr1, Zmynd11, Qki, Palld, Ppib, Nat9, Zfp106, Ctsk,
Slc5a6, Cope, Zfp513, Bax, 1110065P20Rik, Rap2c, Mturn, Ano6, Usp53, Rbl2, Fam168b, Man1a, Churc1, Abca6, C1qtnf7, Mrpl52, Cav1, Efr3a, Lancl1, Ranbp1, Ptpra, Yipf2, Dek, Rnf38, Ppp1cb,
Gpnmb, Serinc1, Acvr1, Herpud2, Lamc1, Celf2, Fuom, Tprg1l, Rnf11, Tbl1x, Bcl2l13, Aldh6a1, Svep1, Tbc1d2b, Dync1h1, Svil, Atosa, Rab4b, Ppp2r3a, Tmem43, Aurkaip1, Ncoa2, Serinc3, Tmed9, Uqcrq,
Ldaf1, Ccdc91, Tcea1, Fdps, H13, Arih1, Usp34, Sec13, Epb41l5, Ncoa1, Sec61a1, Sec62, Ice1, Snrpd1, Kdsr, Nfe2l1, Mbtps2, Rin1, Ppp1r16a, Bace1, Smarca2, Dennd4c, Pus1, Dtymk, Fxr1,
Selenop, Pink1, Prkag2, Slc50a1, Cnpy2, Sin3a, Lama2, Usp13, Ska2, Psenen, Timm13, Cep68, Sorbs1, Ppm1a, Lats2, Arhgap10, B3galnt2, Prkn, Timm8b, Asah1, B3gat3, Septin10, Heca, Prickle3, Parva,
Jmy, Uqcc2, Msrb3, Pak2, Rhoq, Rassf3, Agtrap, Mamdc2, Dhx40, Osbpl1a, Farsb, Gns, Coq4, Osbpl8, Rora, Ddx49, Dus1l, Sra1, Serpinh1, Pgm5, Mcts1, Cpne3, Dcaf6, Cfap119, Pex19,
Ppcdc, Alyref2, Herc3, Dixdc1, Lmnb2, Nek7, Wnk1, Hsd17b11, Ddx41, Fbxw11, Fbln5, Mfsd6, Txndc17, Sox5, Nid1, Mycbp2, Phf20, Mkrn1, Yif1a, Creg1, Cers6, Sh3bgrl3, Csde1, Klhl7, Eme2,
Rap1a, G3bp2, Pycr3, Prelp, Ppm1l, Caml, Jak1, Cdc42bpb, Mpdu1, Abhd11, Adam9, Ypel2, Pdzd2, Atp13a2, Tfg, Amfr, Maoa, Col27a1, Fbxw9, Slu7, Nme1, Ablim1, Atad3a, Otub1, Ubxn8,
Ralbp1, Tmem252, Lifr, Mpp7, St13, Btg1, Alyreffm1, Arpc4, Chid1, Kat2b, Mrpl24, Pum2, Aff1, Dst, G6pc3, Tead1, Sun2, Tmem214, Angptl1, Klf12, Eif4e3, Cfl2, Large1, 9430015G10Rik, Sos2,
Diaph2, Pdzrn3, Efhd1, Dstyk, Zbtb44, B9d1, Abcb8, Eipr1, Wasl, Fam13c, Foxj2, Fhl5, Elf1, Ndufb2, Naa10, Kidins220, Taf10, Ppp4c, Alyref, Mfsd12, Syne2, Ang4, Fibp, Bop1, Crim1,
Dctpp1, Yy1, Crtc3, Gna13, Cab39, Itpr1, Itgav, Zbtb4, Epm2a, Zranb1, Akt3, Lypla2, Rab4a, Cald1, Tor1aip1, Dym, Aox1, Pcgf5, Ang5, Ypel1, Ccser2, Slmap, Ino80c, Rad21, Ankrd40,
Rai2, Map1b, Wwp1, Ppp6c, Mrpl20, Ccni, Lin52, Slain2, Pdgfd, Ttc33, Gid4, Brd3, Slc25a22, Cat, Clasp1, Mef2d, Otud7b, Pkd2, Fam20b, Plxdc2, Gsn, Cdyl, Zfyve9, Snrpf, Cnst,
Cul3, Commd1b, Usp27x, Qtman, Pard3, Cped1, Bbx, Atp9a, Preb, Pop5, Dis3l, Hibadh, Kif13a, Jmjd1c, Tmem192, Psme2b, Smad4, Crtap, Bnip3l, Katnb1, Cdk19, Eif4ebp2, Adcy2, Chmp3, Cul1,
Mvd, Txndc16, Scamp1, Setd3, Nfia, Fbxo21, Sap30l, Erc1, Eif3l, Ror1, Capn15, Marf1, Mmab, Pja2, Insr, Pnkp, Lrrc73, Pfn1, Vps13d, Pdss1, Ephb2, Limch1, Zyg11b, Foxo3, Syf2,
Arid1b, AK157302, Ndrg2, Clip3, Ncln, Acat1, Mef2a, Hbp1, Gale, Ndufs6, Jtb, Tars3, H2ax, Fto, Taf3, Ang2, Tfdp2, Kat6b, Pkm, Ccny, Adat2, Rere, Dnajc21, Ccdc50, Wasf3,
Ang, Reep3, Pfas, Mbtps1, Ldlrad4, Sparcl1, Rabgap1, Med13l, Mib1, Fam13b, Mmgt1, Zfhx3, Rnase4, Vamp3, Mrpl17, Tomm20, Tgoln1, Klhl24, Isoc2b, Dip2c, Arhgap24, Atg2b, Jazf1, Igf2r, Zfr,
Prkar2a, Lmod1, Map1lc3b, Hmbs, Marchf8, Ube4a, Map7d3, Ccdc69, Atp5mj, Mtss1, Ndufa3, Cib1, Lsm4, Secisbp2l, Slc38a5, Man1a2, Ktn1, Lpp, Eif4b, Sh3bgrl, Scaper, Lrrk2, Wdr4, Arhgap39, Mims2,
Nexn, Pfdn6, Apoo, Esyt2, Ghr, Lsm7, Creld2, Dmd, Ak2, Uchl3, Sash1, Rtf1, Ptprm, Mettl1, Ago4, Ubr3, Dnph1, Zfp91, Cfl1, Itpa, Chpt1, Aars2, Slc25a39, Mtmr12, H2az2,
Rhot1, Flad1, Abcb7, Hivep2, Paip2, Ptpn14, Megf9, Adh5, Jak2, Psmg3, Npm3, Setd7, Rmnd5a, Btbd7, Zhx3, Mxi1, Phkg2, Zfp704, B4galt7, Slirp, Yif1b, Tmem170b, Adamts14, Klhl20, Pomgnt1,
Arhgap35, Ppara, Trak2, Abca1, Tmem258, Gfra1, Sec61b, Moap1, Stag2, Myocd, Egfr, Nfatc3, Nipsnap2, Hnrnpul1, Hipk1, Bmpr1a, Msto1, Ptprk, Irs2, Psmb10, Cds2, Ndufb1, Sgcb, Rb1cc1, Tacc1,
Cybrd1, Pcdhgb7, Dus2, Kdm3b, Rsf1, Uchl4, Cops2, Plcl1, Usf3, Bnip1, Anapc7, Dock11, Galk1, Lrch1, Bcl2l11, Scrn1, Uba2, Isoc2a, Ulk2, Rab3gap1, Cln6, Ak3, Arl2bp, Phpt1, Eif3a,
Pfkfb4, Bmpr2, Hipk3, Ndufa13, Thop1, Tmem208, Mkln1, Pold2, Ate1, Mbnl1, Ptpa, Stk26, Fyco1, Cep120, Arid4a, Vezf1, Usp25, Commd1, Gmppb, Acap3, Tmem132c, Lsm14a, Usp24, Nap1l1, Lhfp,
Slc2a6, Chd6, Ruvbl2, Cbll1, Wdfy3, Cyp2u1, Sirt1, Maml3, Ppp1ca, Cast, Cdc37, Gmppa, Rab5b, Slc9a6, Stag1, Osbpl9, Neo1, Mob3b, Rnf13, Atp5mf, Mecp2, Ruvbl1, Crebl2, Tmem245, Trmt1,
Hook3, Aldh2, Ypel5, Pgrmc2, Rragd, Fbxo32, Wdr18, Sestd1, Itsn1, Senp2, Ang6, Wdr47, Limd2, Cab39l, Ppp2r5c, Ntn4, Nbr1, Igf1r, Mlf2, Mpi, Uvrag, Ptpn11, Acy1, Hsd3b7, Wipf1,
Hectd1, Ppp1r14b, Crebbp, Serf2, Tbc1d5, Arfgef2, Fkbp11, Cert1, Ptges2, Topors, Maml2, Bcl2l2, Capza2, Ppp3cb, Wdr77, Ilrun, Lipg, Sbf2, Pkmyt1, Isca1, Antxr1, Pdgfc, Sirt6, Eps15, Chrac1,
Fbxl17, Cep350, Traf4, Ginm1, Ubxn7, Optn, Bltp1, Ahnak, Klf11, Kank2, Mbd5, Rapgef2, Dse, Arhgap21, Glyctk, Galnt15, P2ry6, Tspan8, Aprt, Cilk1, Tmem234, Ifi35, Setd2, Pard3b, Ranbp9,
Snx29, Pik3ca, Tmtc1, Gss, Mrpl12, Plekhj1, Trappc14, Dpm2, Armc6, Arfrp1, Plac9, Sdf2l1, Wbp4, Leprot, Nckap1, Arpc1b, Rab12, Adamts5, Thrb, Atxn1l, Yap1, Ash1l, Thoc6, Copz1, Trabd,
Mtfp1, Ccdc28b, Smpd2, Sh3d19, Fbxl3, Sec61g, Rprd2, Rcan2, Srgap2, Kif1b, Myo9a, Vkorc1l1, Faap100, Rock1, Dstn, Tab2, Calcoco2, Arb2a, Oxr1, Tns1, Pbld2, Tmem47, Utrn, Cd302, B4galt2,
Ppp1r12b, Mylk, Pbld1, Inpp5a, 1110059G10Rik, Psme2, Tgfbr3, Ppm1b
